anophthalmia
Homo sapiens, Harmonizome dataset GeneRIF Biological Term Annotations

Absence of the globe or eyeball. (Human Phenotype Ontology, HP_0000528)

Set type: biological term
Association: gene-biological term associations from literature-supported statements describing functions of genes
Measurement: association by literature curation

Genes (10):
ALDH1A3, GDF6, OTX2, RARB, RAX, SKI, SMOC1, SOX2, STRA6, VSX2
